BUPARLISIB
Homo sapiens, Harmonizome dataset DGIdb Drug Targets 2026

Link: https://dgidb.org/results?searchType=drug&searchTerms=BUPARLISIB
Set type: drug
Association: protein-drug associations by data aggregation and curation
Measurement: association by data aggregation

Genes (24):
TSC1 PIK3CA APC CDKN2A PTEN PIK3C2G PIK3R5 PIK3R4 PIK3R6 PIK3C2A PIK3C2B PIK3R3 PIK3R2 PIK3R1 HRAS PIK3C3 PIK3CB PIK3CD PIK3CG FGFR2 NRAS FGFR1 BRAF TP53
